# GO0005853 eukaryotic translation elongation factor 1 complex

Organism: Mus musculus
Source: miEAA, miRWalk GO mature

microRNAs (2):
- mmu-miR-9-5p
- mmu-miR-7b-5p
